retina ganglion cell degeneration
Mus musculus, Mouse Genome Informatics, Mammalian Phenotype annotations of single-gene genotypes

degeneration or loss of ganglion neurons located in the innermost nuclear layer of the retina of that receive visual information from photoreceptors via various intermediate cells such as bipolar cells, amacrine cells, and horizontal cells; axons from these cells form the optic nerve and connect mainly to the lateral geniculate nucleus (LGN) and to the suprachiasmatic nucleus in the brain

Identifier: MP:0008067
Synonyms: retinal ganglion cell degeneration
Parent terms: is a neuron degeneration; is a abnormal retina ganglion cell morphology

Genes whose perturbation gives this phenotype (20):
- Aifm1 (apoptosis-inducing factor, mitochondrion-associated 1): Aifm1<Hq>/Aifm1<Hq> PMID:12353028; Aifm1<Hq>/Y PMID:12353028
- Asic3 (acid-sensing ion channel 3): Asic3<tm1Pho>/Asic3<tm1Pho> PMID:19117938
- Bcl2 (B cell leukemia/lymphoma 2): Bcl2<tm1Mpin>/Bcl2<tm1Mpin> PMID:10321489
- egl2: egl2/egl2
- Fasl (Fas ligand): Fasl<tm2.1Bksa>/Fasl<tm2.1Bksa> PMID:21479271
- Grn (granulin): Grn<tm1.1Far>/Grn<tm1.1Far> PMID:25155018
- Lgr4 (leucine-rich repeat-containing G protein-coupled receptor 4): Lgr4<Gt(LST020)Byg>/Lgr4<Gt(LST020)Byg> PMID:18424556
- Lrp5 (low density lipoprotein receptor-related protein 5): Lrp5<tm1Dgen>/Lrp5<tm1Dgen>
- Mettl23 (methyltransferase like 23): Mettl23<em1Tiwata>/Mettl23<+> PMID:36099048; Mettl23<em1Tiwata>/Mettl23<em1Tiwata> PMID:36099048; Mettl23<em2Tiwata>/Mettl23<+> PMID:36099048; 1 more
- Ntrk3 (neurotrophic tyrosine kinase, receptor, type 3): Ntrk3<tm1.1Tes>/Ntrk3<tm1.1Tes> PMID:20574020
- Opa1 (OPA1, mitochondrial dynamin like GTPase): Opa1<tm1.1Geno>/Opa1<+> PMID:23250881
- Optn (optineurin): Optn<em1Hyua>/Optn<em1Hyua> PMID:35436991
- Pdgfrb (platelet derived growth factor receptor, beta polypeptide): Pdgfrb<redeye>/Pdgfrb<redeye> PMID:23633653
- Pou4f2 (POU domain, class 4, transcription factor 2): Pou4f2<tm1(ALPP)Whk>/Pou4f2<tm2Whk> PMID:15647317; Pou4f2<tm1Rsd>/Pou4f2<tm1Rsd> PMID:8637595
- Ppt1 (palmitoyl-protein thioesterase 1): Ppt1<tm1Hof>/Ppt1<tm1Hof> PMID:31578378
- Prickle3 (prickle planar cell polarity protein 3): Prickle3<em1Mxg>/Prickle3<em1Mxg> PMID:32516135; Prickle3<em1Mxg>/Y PMID:32516135
- Prss56 (serine protease 56): Prss56<glcr4>/Prss56<glcr4> PMID:21532570
- Sh3pxd2b (SH3 and PX domains 2B): Sh3pxd2b<nee>/Sh3pxd2b<nee> PMID:21282566
- Trim2 (tripartite motif-containing 2): Trim2<Gt(IRESBetageo)11Pgr>/Trim2<Gt(IRESBetageo)11Pgr> PMID:18687884
- Wld (wallerian degeneration): Wld<s>/Wld<s> PMID:12106273
